GO term: L-ascorbic acid transmembrane transporter activity
Species: Rattus norvegicus
Database: Gene Ontology annotations
Description: Enables the transfer of L-ascorbate from one side of a membrane to the other. L-ascorbate, (2R)-2-[(1S)-1,2-dihydroxyethyl]-4-hydroxy-5-oxo-2,5-dihydrofuran-3-olate, is vitamin C and has co-factor and anti-oxidant activities in many species.
Identifier: GO:0015229
Synonyms: L-ascorbate transporter activity; vitamin C transporter activity
Parent terms: is a monosaccharide transmembrane transporter activity; is a carboxylic acid transmembrane transporter activity; is a vitamin transmembrane transporter activity
Aspect: molecular function
Evidence codes: IBA biological aspect of ancestor; IDA direct assay; IEA electronic annotation; ISO sequence orthology

Genes annotated directly (2):
- Slc23a1 (solute carrier family 23 member 1): enables, IDA PMID:18668520; IBA; ISO
- Slc23a2 (solute carrier family 23 member 2): enables, IDA PMID:18668520; IBA; IEA; ISO
